Transcription factor: SNAI2 (snail family transcriptional repressor 2)
Species: Homo sapiens
Database: ChEA3 tissue library, urinary
Content: genes co-expressed with the factor in samples of this tissue

Co-expressed genes (300):
SERPINB5 TPBG KRT17 GPR87 KRT6A LAMB3 PTHLH B3GNT5 GJB3 GNA15 ZBED2 PLEK2 S100A2 MYO1B SDCBP2 IL1A PNLIPRP3 ELK3 LAMA3 IFNGR1 ACKR3 S100A11 S100A10 GJB5 PANX1
CCL20 COL17A1 LAMC2 KRT14 TPM4 FERMT1 VSTM2L PORCN EFNB1 CSF3 C1orf21 RAB38 ALOXE3 LIMA1 IRF6 ITGB4 C1orf74 SERPINB7 TLR2 ANXA8 PRNP ABI1 SERPINB8 KRT17P3 ANTXR2
RNASE7 PIK3R1 RIOK3 DUSP7 ELL2 TNFAIP3 MDFI ITGA6 IL20RB CD244 ETF1P3 FAM180A CYP2F2P HMGB3P8 NSG1 SERPINB2 TNS4 ZC3H12C RPS23P2 ANXA8L1 KRT77 KRT16P4 TMEM40 PIAS3 NOD2
ALOX15B BTF3P2 GM2A ARHGAP21 ZNF736P9Y RP11-6J24.3 RBMY2JP RPL21P8 DEFB4A HNRNPA1P33 CLCA2 CACYBPP1 EGFR SDR16C5 EMP1 RP11-50I19.1 CBLN3 SPOCK3 NFKBIA RPS12P31 RP1-69B13.2 MARK3P3 CLIC4P2 RP11-114M1.3 LURAP1L
RAB28P3 CTC-457E21.4 MFSD2A RP11-191L9.5 DGAT2L6 OR5F2P GPR119 H2ACP1 RP11-226P1.1 OR7E39P FAM170A RP11-45J1.1 MICAL2 HMGB1P46 MTCO3P31 KRT9 OR4C9P TPSD1 IL36G HMGB1P26 MTATP6P20 XDH BAK1P1 OR1I1 OR6C65
BTBD7P2 AHNAK2 SH3BGRL3 RP11-550F7.1 RAC1P8 MRPS36P2 MTND4P22 RP11-639E23.1 RP1-20N18.4 KRT17P6 GJB2 RP11-810F22.1 RP11-89A16.1 RP11-170N16.1 EBAG9P1 IL36B CSGALNACT2 OR13C1P SLPI MTCO3P35 RP11-25L5.2 MTND5P41 AC009237.13 MTND5P6 REM1
AC093716.1 AC007204.3 RP11-102D18.1 FRG2DP RPL7P18 ISCA1P6 RP11-40G16.1 OR1H1P LL22NC03-80A10.11 OR1D2 AC005262.4 PTMAP6 EEF1A1P37 CCDC42 HEPHL1 CHMP1B CDH3 RP11-471N19.1 MTCO2P31 DNAJC19P8 CBX3P8 RP11-420H19.3 SHC1 RP11-292K15.2 CD109
RPL31P33 RP11-646E18.3 LRRC8A RP11-382F24.1 RP11-60E8.3 RBMY3AP NPM1P51 OR1N2 PDPN PERP BX682235.1 RNF145 ZP4 AC013404.1 PDLIM1P4 LHX5 MTND5P21 MTSS1 PTPN12 RP11-626I20.2 RP11-1217F2.20 TSPY8 NACAP2 CTD-2119L1.1 OR52J3
PLP2 S100A14 RP11-983C2.1 GSTA9P TAS2R1 HIGD1AP8 ZNF415P1 C11orf87 PTGS2 OR13C8 TTLL11 ANXA2 F3 DNAJB8 IL9RP2 BMERB1 RP11-357G3.1 CTD-2342I9.1 RPL7P37 GLULP5 RP11-797J4.1 RP11-128A6.3 RP1-53C18.3 MS4A18 RP4-576H24.2
AC008155.2 MAP3K8 SOX15 ITGA2 MTND2P8 MRGPRX3 OR4K17 NLRP10 PHF5AP1 NFIL3 OR51B6 MTCYBP20 OR7A18P DCLRE1CP1 OR8K4P RP11-305A4.5 RPL36AP41 MTND5P19 RP11-526I8.2 HMGB1P37 IGHEP2 CABP2 GNAI1 ADGRF4 RP11-589F4.2
MTND4P31 RP11-798K23.3 RP1-128O3.5 RP11-249L12.1 SERINC3 SMR3A CPA6 TOMM22P3 PRDM1 MTATP6P18 KLF7 MTATP6P3 OR51A5P LHFPL2 MTND2P4 RP11-355I22.8 TMOD3 RP11-684B20.1 CTD-2036J7.1 MMP28 CTD-2008O4.1 RP3-388N15.2 CAPNS2 RP11-337C18.4 RP11-665E10.5
NWD2 MTCO1P49 RPL35P3 NDE1 SFN IL18 DKK1 INHBA SLAIN2 KCNJ9 EPGN ARPC2 AVPI1 IL38 POLR3DP1 SLFN14 AC064836.3 UNC93A IL33 PPP1R14C CHST2 OSCAR PMFBP1 OR9L1P LUZP1
